Organism: Mus musculus
Source: Enrichr library MGI Mammalian Phenotype Level 4 2024
Set type: genes associated with a phenotype
Resource: http://www.informatics.jax.org/

Genes (130):
Ache, Adarb1, Aldh7a1, Alpl, Ap3m2, Apc2, Arx, Aspa, Atad1, Atcay, Atox1, Atp1a3, Atrn, Bckdk, C1qa, Cacna1a, Cacna2d2, Cacnb4, Camk2a, Camsap1, Cd3e, Cdk5r1, Cdkl5, Cdkn2a, Celf4,
Cers1, Chrna4, Clcn3, Cln6, Cln8, Cntnap2, Cntnap4, Col2a1, Col4a1, Crebbp, Cstb, Ctsd, Dgkd, Dmtf1, Dnm1, Dscam, Dst, Elfn1, Eml1, Fgf13, G6pc1, Gabbr1, Gabbr2, Gabra1, Gabrb3,
Gabrg2, Gad2, Gal, Gan, Glra1, Gria2, Grm7, Helt, Hprt1, Htra2, Htt, Il6, Impa1, Itpr1, Kcna1, Kcna2, Kcna4, Kcnc2, Kcnq2, Kcnq3, Kcnt1, Lgi1, Lpo, Mecp2, Mir128-2,
Mir145a, Psap, Mtmr9, Myo5a, Myo9a, Napb, Ndufs4, Neto1, Neurod1, Nexmif, Npas4, Nrp2, Otx1, Pdgfra, Pitpna, Plcl1, Plp1, Plppr4, Ppt1, Prkab1, Pura, Pmp22, Qki, Rai1, S1pr2,
Scamp5, Scn1a, Scn1b, Scn5a, Scn8a, Sh3rf2, Slc10a4, Slc1a3, Slc37a4, Slc7a10, Slc9a1, Slitrk3, Snap25, Sod2, Sox1, Sox10, Stx1b, Sumf1, Sv2a, Sv2b, Syn2, Tbc1d24, Tcf12, Tef, Tinf2,
Tpp1, Trim2, Trpm7, Vcp, ZNF597

Gene set: Seizures MP:0002064
